# positive regulation of vasculogenesis

Organism: Homo sapiens
Source: Harmonizome dataset GO Biological Process Annotations
Set type: biological process
Association: gene-biological process associations from curated gene annotations
Measurement: association by literature curation

Any process that activates or increases the frequency, rate or extent of vasculogenesis. (Gene Ontology, GO_2001214)

Genes (9):
- ADM (adrenomedullin)
- ASB4 (ankyrin repeat and SOCS box containing 4)
- CD34 (CD34 molecule)
- HIF1AN (hypoxia inducible factor 1 subunit alpha inhibitor)
- KDR (kinase insert domain receptor)
- RAMP2 (receptor activity modifying protein 2)
- RAP1A (RAP1A, member of RAS oncogene family)
- RAPGEF2 (Rap guanine nucleotide exchange factor 2)
- TMEM100 (transmembrane protein 100)

Link: http://amigo.geneontology.org/amigo/term/GO:2001214
